Set: epidermis morphogenesis
Species: Danio rerio
Database: FishEnrichr library Phenotype GeneRIF
Set type: genes linked to the term through PubMed papers that mention both

Genes (10):
- fn1b (fibronectin 1b)
- ift38 (intraflagellar transport 38)
- llgl2 (LLGL scribble cell polarity complex component 2)
- mmp9 (matrix metallopeptidase 9)
- pax7a (paired box 7a)
- pax7b (paired box 7b)
- prkci (protein kinase C, iota)
- shha (sonic hedgehog signaling molecule a)
- wwtr1 (WW domain containing transcription regulator 1)
- yap1 (Yes1 associated transcriptional regulator)
